Organism: Homo sapiens
Source: ChEA3 tissue library, hematopoietic
Content: genes co-expressed with the factor in samples of this tissue

Co-expressed genes (300):
DEUP1, CTB-164L20.1, RP11-141C7.5, RPL6P12, RP11-106D4.3, NFS1, ZNF117, TCFL5, IFIT5, EIF4E, RP11-82O2.2, RP11-35N6.6, CRIPTOP7, CTD-2561J22.1, CNTF, IMMT, ANTXRLP1, PLCH1, PSEN2, ISCA1P1, NUDT19P3, RP11-257K9.8, CACNB1, ANKMY2, ATP6V1G1,
IMP3, ZSCAN18, RP11-454K7.2, WI2-88277B6.1, RP11-385M4.2, AP5M1, RP11-688D15.1, CDC123, C9orf40, RAN, MDH2, WBP1LP7, ZDHHC6, UTP3, PRR15, ANTXRL, RP11-325L12.5, FAIM, FIMP1, MIF, KCNJ13, MRPL24, ATP5MF, NPM1, MAGEB1,
NDUFC2-KCTD14, RPL14, RFX5, GDPD3, DDX50P2, PSMB1, RANBP1, RP11-375N15.1, DDX50, RP11-321E2.8, H2AZ1, RP3-352A20.1, NHP2, NTAQ1, PYCR2, RP11-267D19.2, CDK1, KCTD20, PRMT1, CTD-2027G2.1, RP11-361M4.1, CNBP, SRP9, NDUFB8P1, CASP3,
NME1, MAGEB2, CASP9, ELL2P1, OR1N2, CCNB1, SYT11, YIF1A, OR1J4, ZNF33A, CCT5, SNRPC, RPA3, PEX12, CTD-2134P3.2, RP11-78F17.3, TIMM13, UQCRH, NME2, CHCHD2, VWA1, ATP5PF, LYPLA1P2, ATP5MC3, PEBP1,
STRA13, COX6A1, PANK4, SNRPG, RP11-592P9.3, PA2G4, NXF1, PANX1, SSBP1, PAGE1, RP11-45J1.1, SLC38A5, FAM178B, MAGEA3, HSPE1, MIA, CKS2, NANS, ALDH7A1P1, DSG1, ZNF697, EIF4EBP3, GAGE1, UQCR10, RP11-402P6.12,
AL138706.1, PRAMEF19, SF3B4, COX7A2, CKS1B, USP17L15, EIF2S2, LSM4, CDC45, WDR18, NDUFB8, PARN, DNPH1, RP11-43F13.1, RPL23AP27, AKR1B1P6, MAGEA6, FAM241B, CSAG1, AC002486.2, RP11-215A19.2, COXFA4, TMEM69, ISOC2, GS1-388B5.3,
RPS14, MIS18A, FOXD3, NDUFB10P1, TOMM5, ATP6V1F, TOMM6, ILF2, PCLAF, UQCRQ, VCX, NDUFB9, HNRNPF, SOD1, ATP5PO, PNMT, PAGE5, BOLA3, RP11-1012A1.4, COX8A, ISYNA1, GLE1, RFPL4B, COX5B, DNAAF5,
CCDC192, ATP5MK, POP7, FH, BANF1, MAD2L1, LRRC59, AC012512.1, PFDN4, MTHFD2, CASP3P1, UBL4A, OR8G3, RP11-269C4.1, FEN1, GHITM, ATP5F1B, HMMR, RACGAP1, FUNDC2, FMR1NB, PPIL1, MCM3, ISCA1P6, EIF2B4,
CACYBP, CPNE2, POLR2E, ACO2, IMPDH1P4, HBE1, NMU, SNCG, SSB, GBX2, POLE3, NDUFB7, EXOSC8, SLC25A5, EIF4EP5, CYCS, UQCRC1, TRMT112, TMEM247, MAGEC1, PSMD10P3, SNRPA, ATP5PBP2, RHOXF2, PCNA,
KIF2C, OR51B4, AGPAT3, GPS1, CT47A10, CT47A2, CT47A3, CT47A4, CT47A5, CT47A8, CT47A9, KRT12, RABEPKP1, MRPL18, ATP5PB, DAD1, TUBA1B, RP11-242C24.3, CDC20, PSMB3, SNRPN, RP11-555K2.1, REEP6, PSMB2, VMA22,
RP4-613B23.5, RPS15, C4orf50, CPED1, RPS20P32, NDUFA8, CATSPERZ, THOC3, RPSAP20, CCNA2, FAM216B, YIF1B, MRPL12, RP11-564D11.3, RP11-311D14.1, NDUFAB1, ERICH2, RP13-685P2.7, TMEM243, CUTA, MAGEA12, NDUFB11, TK1, FAM32BP, EZH2,
MAGEA2, COX6B1, DNAJC19, HJV, SMIM30, FAM162B, COPE, SKA3, SERPINB10, ARLN, VENTXP3, MRM1, PTMA, NUDC, PES1, SLC29A1, TMA7, PES1P1, MTFP1, RP11-554D14.2, RNF181, TMEM147, RP4-533D7.3, CDK4, ELOB

Transcription factor: CHCHD3 (coiled-coil-helix-coiled-coil-helix domain containing 3)
